PMC7974552-mmc3.xlsx-cluster N10 Marker genes-Unnamed 0 NR4A1
Homo sapiens, Enrichr library Rummagene transcription factors

Study: PMC7974552
Set type: gene sets mined from supplementary tables of open-access papers
Resource: https://rummagene.com/

Genes (72):
- SBSPON (somatomedin B and thrombospondin type 1 domain containing)
- DCN (decorin)
- MYL9 (myosin light chain 9)
- ZEB2 (zinc finger E-box binding homeobox 2)
- ZFHX3 (zinc finger homeobox 3)
- MGP (matrix Gla protein)
- S100A4 (S100 calcium binding protein A4)
- UBA2 (ubiquitin like modifier activating enzyme 2)
- ANXA2P2 (annexin A2 pseudogene 2)
- BCAM (basal cell adhesion molecule (Lutheran blood group))
- CKB (creatine kinase B)
- ROCK1 (Rho associated coiled-coil containing protein kinase 1)
- SFRP1 (secreted frizzled related protein 1)
- TNS1 (tensin 1)
- ADD3 (adducin 3)
- CFL2 (cofilin 2)
- CSRP2 (cysteine and glycine rich protein 2)
- CAVIN1 (caveolae associated protein 1)
- NRGN (neurogranin)
- TSHZ2 (teashirt zinc finger homeobox 2)
- LY6E (lymphocyte antigen 6 family member E)
- PPP1R12A (protein phosphatase 1 regulatory subunit 12A)
- CRACR2B (calcium release activated channel regulator 2B)
- TCIM (transcriptional and immune response regulator)
- SH3BGRL (SH3 domain binding glutamate rich protein like)
- ANXA2 (annexin A2)
- LRRFIP1 (LRR binding FLII interacting protein 1)
- CALD1 (caldesmon 1)
- PTP4A3 (protein tyrosine phosphatase 4A3)
- CHCHD10 (coiled-coil-helix-coiled-coil-helix domain containing 10)
- AFDN (afadin, adherens junction formation factor)
- SDC2 (syndecan 2)
- CDC42EP5 (CDC42 effector protein 5)
- BGN (biglycan)
- NET1 (neuroepithelial cell transforming 1)
- LMOD1 (leiomodin 1)
- SELENOM (selenoprotein M)
- APOD (apolipoprotein D)
- RRAS (RAS related)
- NR2F2 (nuclear receptor subfamily 2 group F member 2)
- MRPS6 (mitochondrial ribosomal protein S6)
- TPM3 (tropomyosin 3)
- ACTA2 (actin alpha 2, smooth muscle)
- GUCY1A1 (guanylate cyclase 1 soluble subunit alpha 1)
- CCDC107 (coiled-coil domain containing 107)
- RAMP2 (receptor activity modifying protein 2)
- HSPB1 (heat shock protein family B (small) member 1)
- FLNA (filamin A)
- RRAD (RRAD, Ras related glycolysis inhibitor and calcium channel regulator)
- SOD3 (superoxide dismutase 3)
- CXCL14 (C-X-C motif chemokine ligand 14)
- XBP1 (X-box binding protein 1)
- FILIP1 (filamin A interacting protein 1)
- CCDC3 (coiled-coil domain containing 3)
- SORBS2 (sorbin and SH3 domain containing 2)
- PPA1 (inorganic pyrophosphatase 1)
- FXYD1 (FXYD domain containing ion transport regulator 1)
- ITM2A (integral membrane protein 2A)
- IGFBP7 (insulin like growth factor binding protein 7)
- FCGRT (Fc gamma receptor and transporter)
- CRIP1 (cysteine rich protein 1)
- NFKBIA (NFKB inhibitor alpha)
- ANAPC16 (anaphase promoting complex subunit 16)
- IGFBP5 (insulin like growth factor binding protein 5)
- MYH11 (myosin heavy chain 11)
- TM4SF1 (transmembrane 4 L six family member 1)
- CAVIN3 (caveolae associated protein 3)
- COXFA4 (cytochrome c oxidase associated subunit FA4)
- TSC22D1 (TSC22 domain family member 1)
- ITIH5 (inter-alpha-trypsin inhibitor heavy chain 5)
- TPM2 (tropomyosin 2)
- TAGLN (transgelin)
